# intracellular transport of virus

Organism: Homo sapiens
Source: Harmonizome dataset GO Biological Process Annotations 2015
Set type: biological process

The directed movement of a virus, or part of a virus, within the host cell. (Gene Ontology, GO_0075733)

Genes (32):
ALYREF, CD209, CLEC4M, DDX39B, DERL1, DYNLT1, IFIT1, KPNA1, KPNA3, KPNB1, NMT2, NUP153, RAN, RPS27A, TAP1, TAP2, THOC1, THOC2, THOC3, THOC5, THOC6, THOC7, TSG101, UBA52, UBB,
UBC, VPS28, VPS37A, VPS37B, VPS37C, VPS37D, XPO1

Link: http://amigo.geneontology.org/amigo/term/GO:0075733
